Organism: Gallus gallus
Source: Gene Ontology annotations
Aspect: cellular component
Evidence codes: IBA biological aspect of ancestor; IDA direct assay; IEA electronic annotation; ISS sequence or structural similarity

Genes annotated directly (11):
- THL (tyrosine hydroxylase): is active in, IBA
- OPN5 (opsin 5): located in, IDA (part of supraoptic nucleus) PMID:22348098
- GIGYF2 (GRB10 interacting GYF protein 2): is active in, IBA | located in, IEA
- GNRH1 (gonadotropin releasing hormone 1): located in, IDA (part of preoptic area; part of septum of telencephalon; part of preoptic periventricular nucleus; part of paraventricular nucleus of hypothalamus; part of medial septal nucleus) PMID:3277716
- CHRNA7 (cholinergic receptor nicotinic alpha 7 subunit): located in, IDA (part of midbrain; part of diencephalic nucleus; part of neuropil) PMID:1578001
- CHRNB2 (cholinergic receptor nicotinic beta 2 subunit): located in, IDA (part of midbrain; part of diencephalic nucleus; part of neuropil) PMID:1578001
- HSPA2 (heat shock protein family A (Hsp70) member 2): located in, IDA (part of retinal ganglion cell) PMID:9786217
- ADCYAP1 (adenylate cyclase activating polypeptide 1): is active in, IBA | located in, IDA (part of central gray substance of midbrain; part of supraoptic nucleus; part of ventromedial nucleus of hypothalamus; part of suprachiasmatic nucleus; part of intermediate periventricular nucleus) PMID:9629189
- TH (tyrosine hydroxylase): is active in, IBA | located in, IEA
- HSP90AA1 (heat shock protein 90 alpha family class A member 1): located in, IDA (part of retinal ganglion cell) PMID:9786217
- SLC5A7 (solute carrier family 5 member 7): is active in, IBA

Genes annotated directly: located in, IEA (40):
- APP (amyloid beta precursor protein)
- C9orf72 (C9orf72-SMCR8 complex subunit homolog)
- CPLX1 (complexin 1)
- NAV2 (neuron navigator 2)
- RGS8 (regulator of G-protein signaling 8)
- UBXN2A (UBX domain protein 2A)
- DIP2B (disco interacting protein 2 homolog B)
- G3BP1 (G3BP stress granule assembly factor 1)
- SMN (survival of motor neuron)
- SYAP1 (synapse associated protein 1)
- DBNL (drebrin like)
- FMR1 (Fragile X messenger ribonucleoprotein 1)
- TMPRSS11D (transmembrane protease, serine 11D)
- GLRA1 (glycine receptor alpha 1)
- RTN4RL1 (reticulon 4 receptor like 1)
- KCND2 (potassium voltage-gated channel subfamily D member 2)
- SHTN1 (shootin 1)
- SCN1B (sodium voltage-gated channel beta subunit 1)
- KCNK7 (potassium two pore domain channel subfamily K member 7)
- A0A8V0YC00
- ELAVL4 (ELAV like RNA binding protein 4)
- RTN4RL2 (reticulon 4 receptor like 2)
- DHX36 (DEAH-box helicase 36)
- KCNB1 (potassium voltage-gated channel subfamily B member 1)
- ZPR1 (ZPR1 zinc finger)
- TOP1 (DNA topoisomerase I)
- ENO2 (enolase 2)
- LRRK2 (leucine rich repeat kinase 2)
- CDK5R1 (cyclin dependent kinase 5 regulatory subunit 1)
- PI4K2A (phosphatidylinositol 4-kinase type 2 alpha)
- PTPRD (protein tyrosine phosphatase, receptor type D)
- KCNA1 (potassium voltage-gated channel subfamily A member 1)
- RTN4R (reticulon 4 receptor)
- ASTN2 (astrotactin 2)
- KCNB2 (potassium voltage-gated channel subfamily B member 2)
- SIRT2 (sirtuin 2)
- NEURL1 (neuralized E3 ubiquitin protein ligase 1)
- MYO1D (myosin ID)
- KLHL24 (kelch like family member 24)
- CPLX2 (complexin 2)

Genes annotated directly: located in, IEA; ISS (4):
- PTPRS (protein tyrosine phosphatase, receptor type S)
- CACNA1C (calcium voltage-gated channel subunit alpha1 C)
- NGFR (nerve growth factor receptor)
- SLC2A14 (solute carrier family 2 member 14)

Genes annotated directly: located in, ISS; IEA (5):
- FYN (FYN proto-oncogene, Src family tyrosine kinase)
- ATOH7 (atonal bHLH transcription factor 7)
- SERPINI1 (serpin family I member 1)
- OLFM1 (olfactomedin 1)
- RACK1 (receptor for activated C kinase 1)

GO term: perikaryon
The portion of the cell soma (neuronal cell body) that excludes the nucleus.
Identifier: GO:0043204
Parent terms: is a cellular anatomical structure; part of neuronal cell body
